Organism: Homo sapiens
Source: Harmonizome dataset DISEASES Text-mining Gene-Disease Association Evidence Scores
Set type: disease
Association: gene-disease associations from automated text-mining of biomedical literature
Measurement: association by text-mining

Genes (155):
GOT1, GGT1, GOT2, CFC1, ALPG, ALPP, ALPL, ALB, SLC25A13, XPNPEP1, ADD3, GGT2P, KRT7, RBMY1A1, KRT19, RELT, AFP, CCN2, JAG1, TGFB1, ATP8B1, BCHE, FSCN1, CPLX3, F2,
INHBC, CD68, NR1H4, GPC1, SLC10A1, NCAM1, AK7, SPP1, IGLV1-47, LDOC1, BLOC1S3, HNF1B, HPCA, SLC35B4, HLX, NR1I3, FCGBP, TLR3, ABO, RYBP, TIMP1, STX3, ICAM1, MX1, SMARCA1,
HAMP, AFDN, CD4, TLR7, PKHD1, GJB6, FADS1, TTR, IL1RAP, PPP2R2A, IGFBP3, CPS1, HES1, S100A4, MMP2, VPS33B, TIMP2, IGF1, BCS1L, TLR8, GHR, PPP2R2B, CABIN1, MMP7, LIN9,
RRAS, XPR1, IGFBP2, DHRS9, PCNA, ZFPM2, CYP7A1, TNFSF10, HLA-DPB1, ANGPTL7, PER2, PTER, UGT2B4, PTPRF, IRF9, DMRTA1, KRT8, ITGB2, PEG3, SLC26A6, PER3, CELA1, SPINT1, NOTCH2, NOTCH2NLA,
CELA3B, PRKCZ, FOXF1, IGFBP1, PER1, RNASEH2A, MIR22, RIGI, MBD4, MASP1, VCAM1, CXCL10, CXCL8, SLC50A1, TNF, HLA-A, AP1M2, MFN1, C3AR1, SOX17, INVS, PEG10, ACTB, SELE, CD79A,
RBP1, AP2M1, HGFAC, TMPRSS15, FASLG, FN1, HLA-C, AZU1, THEM4, DHCR24, CCL2, ACTG1, ERAS, ABCC4, RIPK4, GRHL1, CDK11A, USF2, GALK1, LAMC2, GBE1, PPARGC1B, SLC10A2, MMP9, STAT1,
B3GAT2, LIG1, PIDD1, IL12B, LAP3

Gene set: biliary atresia
A cholestasis characterized by blockage of the ducts that carry bile from the liver to the gallbladder. (Human Disease Ontology, DOID_13608)
